Organism: Schizosaccharomyces pombe
Source: PomBase single-locus phenotype annotations

Genes whose perturbation gives this phenotype (3):
- cid1 (terminal uridylyltransferase Cid1): cid1delta (deletion, cell growth assay) PMID:10757807
- cid11 (poly(A) polymerase Cid11): cid11delta (deletion, cell growth assay) PMID:10757807
- cid12 (poly(A) polymerase Cid12): cid12delta (deletion, cell growth assay) PMID:10757807

Phenotype: sensitive to caffeine and hydroxyurea
A phenotype observed in the vegetative growth phase of the life cycle in which cells show increased sensitivity to a combination of caffeine and hydroxyurea. Cells stop growing (and may die) at concentrations of caffeine and hydroxyurea that allow wild type cells to grow.
Identifier: FYPO:0004586
Synonyms: hypersensitive to caffeine and hydroxyurea; sensitive to caffeine and HU; sensitive to caffeine and hydroxyurea during vegetative growth; sensitive to caffeine and hydroxyurea in combination
Parent terms: is a increased sensitivity to chemical during vegetative growth
